Cell type: CD4 T cells, Spleen
Species: Mus musculus
Database: singleCellBase
Subtypes: Follicular T helper cells; CD4 T cell memory precursor
Papers: Trib1 regulates T cell differentiation during chronic infection by restraining the effector program | The Emergence and Functional Fitness of Memory CD4 T Cells Require the Transcription Factor Thpok | Interferon lambda promotes immune dysregulation and tissue inflammation in TLR7-induced lupus
Tissue: Spleen

Markers, PMID 32150623 (3):
- Cd4 (CD4 antigen)
- Cxcr5 (C-X-C motif chemokine receptor 5)
- Foxp3 (forkhead box P3)

Markers, PMID 30638736 (2):
- Cd4 (CD4 antigen)
- Cd44 (CD44 antigen)

Markers, PMID 30638736 (2):
Cd4 Cd44

Markers, PMID 30638736 (2):
- Cd4 (CD4 antigen)
- Cd44 (CD44 antigen)

Markers, PMID 30638736 (2):
- Cd4 (CD4 antigen)
- Cd44 (CD44 antigen)

Markers, PMID 32094169 (3):
Cd4, Cd3e, Il7r
